Disease: Gastrointestinal Stromal Sarcoma
Species: Homo sapiens
Database: DisGeNET, curated associations
UMLS: C3179349
Class: Neoplastic Process

Associated genes (47):
- KIT (KIT proto-oncogene, receptor tyrosine kinase): score 0.67; CLINGEN, CTD, ORPHANET; 17 papers
- PDGFRA (platelet derived growth factor receptor alpha): score 0.61; CLINGEN, CTD, ORPHANET; 9 papers
- SDHB (succinate dehydrogenase complex iron sulfur subunit B): score 0.50; CTD, ORPHANET; 1 papers
- SDHC (succinate dehydrogenase complex subunit C): score 0.50; CTD, ORPHANET; 1 papers
- CD3E (CD3 epsilon subunit of T-cell receptor complex): score 0.30; CTD; 1 papers
- CTNNA1 (catenin alpha 1): score 0.30; CTD; 1 papers
- DMD (dystrophin): score 0.30; CTD; 1 papers
- FOXF1 (forkhead box F1): score 0.30; CTD; 1 papers
- GLI1 (GLI family zinc finger 1): score 0.30; CTD; 1 papers
- GLI2 (GLI family zinc finger 2): score 0.30; CTD; 1 papers
- GLI3 (GLI family zinc finger 3): score 0.30; CTD; 1 papers
- NDST1 (N-deacetylase and N-sulfotransferase 1): score 0.30; CTD; 1 papers
- IHH (Indian hedgehog signaling molecule): score 0.30; CTD; 1 papers
- NPC1 (NPC intracellular cholesterol transporter 1): score 0.30; CTD; 1 papers
- PTCH1 (patched 1): score 0.30; CTD; 1 papers
- RB1 (RB transcriptional corepressor 1): score 0.30; CTD; 1 papers
- RPL24 (ribosomal protein L24): score 0.30; CTD; 1 papers
- SDHA (succinate dehydrogenase complex flavoprotein subunit A): score 0.30; ORPHANET; 4 papers
- SMO (smoothened, frizzled class receptor): score 0.30; CTD; 1 papers
- TGFBR2 (transforming growth factor beta receptor 2): score 0.30; CTD; 1 papers
- TULP3 (TUB like protein 3): score 0.30; CTD; 1 papers
- IFT88 (intraflagellar transport 88): score 0.30; CTD; 1 papers
- DYRK2 (dual specificity tyrosine phosphorylation regulated kinase 2): score 0.30; CTD; 1 papers
- PTCH2 (patched 2): score 0.30; CTD; 1 papers
- KIF3A (kinesin family member 3A): score 0.30; CTD; 1 papers
- C2CD3 (C2 domain containing 3 centriole elongation regulator): score 0.30; CTD; 1 papers
- IFT172 (intraflagellar transport 172): score 0.30; CTD; 1 papers
- ELP4 (elongator acetyltransferase complex subunit 4): score 0.30; CTD; 1 papers
- B9D1 (B9 domain containing 1): score 0.30; CTD; 1 papers
- ZBTB11 (zinc finger and BTB domain containing 11): score 0.30; CTD; 1 papers
- STK36 (serine/threonine kinase 36): score 0.30; CTD; 1 papers
- SALL3 (spalt like transcription factor 3): score 0.30; CTD; 1 papers
- HIPK2 (homeodomain interacting protein kinase 2): score 0.30; CTD; 1 papers
- NME7 (NME/NM23 family member 7): score 0.30; CTD; 1 papers
- CDON (cell adhesion associated, oncogene regulated): score 0.30; CTD; 1 papers
- IFT52 (intraflagellar transport 52): score 0.30; CTD; 1 papers
- SUFU (SUFU negative regulator of hedgehog signaling): score 0.30; CTD; 1 papers
- RAB23 (RAB23, member RAS oncogene family): score 0.30; CTD; 1 papers
- HHAT (hedgehog acyltransferase): score 0.30; CTD; 1 papers
- CC2D2A (coiled-coil and C2 domain containing 2A): score 0.30; CTD; 1 papers
- HHIP (hedgehog interacting protein): score 0.30; CTD; 1 papers
- TMEM231 (transmembrane protein 231): score 0.30; CTD; 1 papers
- GLIS2 (GLIS family zinc finger 2): score 0.30; CTD; 1 papers
- DISP1 (dispatched RND transporter family member 1): score 0.30; CTD; 1 papers
- BOC (BOC cell adhesion associated, oncogene regulated): score 0.30; CTD; 1 papers
- TMEM17 (transmembrane protein 17): score 0.30; CTD; 1 papers
- HIPK1 (homeodomain interacting protein kinase 1): score 0.30; CTD; 1 papers
